Compound: BMX-IN-1
Species: Homo sapiens
Database: Probes & Drugs

Targets (12):
- BLK (BLK proto-oncogene, Src family tyrosine kinase): covalent; biochemical pActivity 6.42
- BMX (BMX non-receptor tyrosine kinase): inhibitor; covalent; biochemical pActivity 8.1; cellular pActivity 6.86
- BTK (Bruton tyrosine kinase): inhibitor; covalent; biochemical pActivity 7.98; cellular pActivity 6.25
- COQ8A (coenzyme Q8A): inhibitor; biochemical pActivity 5.94
- EGFR (epidermal growth factor receptor): biochemical pActivity 6.06
- ITK (IL2 inducible T cell kinase): biochemical pActivity 5.28
- JAK2 (Janus kinase 2): inhibitor; biochemical pActivity 6.33
- JAK3 (Janus kinase 3): covalent; biochemical pActivity 6.76
- MAP3K20 (mitogen-activated protein kinase kinase kinase 20): inhibitor; biochemical pActivity 6.11
- MTOR (mechanistic target of rapamycin kinase): biochemical pActivity 6.49
- PIK3C3 (phosphatidylinositol 3-kinase catalytic subunit type 3): inhibitor; biochemical pActivity 5.82
- TEC (tec protein tyrosine kinase): inhibitor; biochemical pActivity 6.27
